Organism: Homo sapiens
Source: DisGeNET, all sources
Class: Disease or Syndrome

Score 0.1 to 0.3 (3):
PRKN SNCA LRRK2

Score below 0.1, mostly text-mined (176):
GBA1, UCHL1, PINK1, CHM, COMT, APOE, MAOB, SLC6A3, VPS35, BDNF, IL10, TNF, CHCHD2, PARK16, NAT2, DRD2, GLA, HSPA4, IL1B, IL18, MAPT, MC1R, NUDT1, MTHFR, NR4A2,
PITX3, SNCB, SNCG, SNCAIP, GIGYF2, TREM2, MCCC1, NOD2, MUL1, LINGO1, MIDN, CBLL2, SERPINA3, AGER, AHR, AKT1, ANXA1, APEX1, APP, BST1, LDLRAD4, CALB1, CAST, SCARB2, CDK5,
CSNK1D, CSNK1G2, CSNK1G3, CTSD, CYP1A1, CYP1B1, CYP2D7, CYP2D6, ACE, NQO1, DNMT3B, DRD1, DRD3, DYRK1A, EIF4G1, FGF10, GABPA, GAPDH, GBA1LP, GPX1, GPX3, GPX4, GSTM1, GSTP1, GSTT1,
UBE2K, HLA-DRA, HLA-DRB1, IL1A, LAMP2, MAOA, NFE2L2, P2RX7, PARK3, ABCB1, PMP22, POLG, PON2, MAPK8, MOK, CCL2, MAP2K4, SLC6A4, SMARCA2, SMPD1, SOD1, SOD2, SPR, SREBF1, TH,
THY1, TLR2, TLR4, TPO, VDR, VEGFA, WNT3, WNT9A, PRDM2, SYN3, PLA2G6, SEMA5A, ATG12, PPIG, ATG5, MAPK8IP1, NCAPD2, DNM1L, WASF2, BCKDK, GPNMB, ATG7, DMRT2, PDE10A, MRPS30,
RAB10, PPARGC1A, FASTK, SIRT2, STAB1, KAZN, SIRT1, FBXO7, FGF20, LAMP3, TNFRSF21, HPGDS, STK39, HTRA2, TMEM230, TLR9, ATG16L1, RHOT1, ZFP64, BARX1, NUCKS1, FNDC3B, MANEA, LRRK1, TMEM163,
PLEKHN1, NAA11, DPH6, INTS4, STX1B, INO80C, TSHZ2, ACMSD, PTPDC1, FBXO41, IGSF11, PAQR3, MDGA2, PARK10, CFAP20DC, MTIF3, ZNF396, CYP1B1-AS1, LOC339902, TMEM212, MROH5, MIR126, MIR205, LINC00051, TSG1,
LOC107987479

Disease: Sporadic Parkinson disease
UMLS: C4511452
